# THRB (thyroid hormone receptor beta) (part 1 of 2)

Organism: Homo sapiens
Source: UniBind robust binding sites
Method: ChIP-seq peaks with a well-placed motif match, within 1000 bases of a transcription start site; from most of the collection's experiments

Genes with a site, most supported first (5536):
ENSG00000225880 LINC01128 ENSG00000230021 HES4 ISG15 SCNN1D INTS11 CPTP MXRA8 MRPL20 CDK11A ENSG00000227775 ENSG00000290854 GNB1 PRKCZ PRKCZ-DT PEX10 HES5 AL139246.5 TNFRSF14 ENSG00000238164 PRXL2B ENSG00000289610 ARHGEF16 ENSG00000227589
AL365330.1 C1orf174 LINC01134 KCNAB2 ESPN AL031848.1 TAS1R1 CAMTA1 VAMP3 PER3 Y_RNA ENSG00000238290 EIF2S3P1 ENSG00000227634 ENSG00000289914 MIR34AHG LNCTAM34A H6PD LINC02606 ENSG00000233268 DFFA MASP2 ENSG00000276470 NPPB MIIP
VPS13D LINC02766 DHRS3 AC254633.1 ENSG00000288927 TMEM51 TMEM51-AS1 AGMAT SLC25A34 ENSG00000237938 FBLIM1 ENSG00000224321 UQCRHL SPEN SPEN-AS1 ZBTB17 EPHA2 ENSG00000227959 RNU1-1 AL137802.2 ENSG00000285853 NBPF1 ENSG00000186301 CROCCP2 MST1L
ENSG00000290851 RNU1-2 BX284668.6 ENSG00000290122 RCC2 ENSG00000290096 UBR4 EMC1-AS1 ENSG00000158747 MICOS10 MICOS10-DT ENSG00000270136 OTUD3 UBXN10 PLA2G2C LOC124903871 AL139254.3 MUL1 FAM43B EIF4G3 AL031005.2 RAP1GAP USP48 ENSG00000283234 ZBTB40
KDM1A TEX46 ENSG00000289014 TCEA3 GALE IFNLR1 RCAN3 CLIC4 ENSG00000284657 LDLRAP1 MAN1C1 PAQR7 EXTL1 PDIK1L ZPLD2P CEP85 CRYBG2 ENSG00000289554 NUDC TRNP1 ENSG00000225990 WDTC1 ENSG00000224311 GPR3 WASF2
AL445490.1 PTAFR DNAJC8 PHACTR4 SNHG12 SNORA16A TAF12 ENSG00000229388 GMEB1 YTHDF2 RPL27P4 AL357500.1 LINC01778 FABP3 ENSG00000284543 TINAGL1 ENSG00000229167 PEF1 ENSG00000235790 AC114488.3 COL16A1 AL354919.1 KHDRBS1 MTMR9LP ENSG00000290045
HDAC1 BSDC1 RBBP4 TSLIG1 FNDC5 AL031602.2 AZIN2 AL513327.1 ZMYM4 CLSPN AGO4 AGO1 AGO3 AL139286.2 COL8A2 THRAP3 AL591845.1 STK40 MEAF6 ENSG00000232273 SNIP1 AKIRIN1 NDUFS5 MACF1 HEYL
LOC130932201 MYCL-AS1 RLF AC119677.1 LOC100128362 AL391730.2 ENSG00000287587 FOXJ3 ERMAP SVBP ZNF691 ZNF691-DT RNU6-880P ELOVL1 ENSG00000288772 MED8 SZT2 ST3GAL3 ENSG00000236200 ARTN IPO13 ENSG00000288573 B4GALT2 DMAP1 RNF220
TMEM53 ARMH1 RNU5F-1 RPS8 AL592166.1 SNORD55 MUTYH PRDX1 MKNK1 LINC00853 ENSG00000225506 ENSG00000290081 EPS15 TXNDC12 BTF3L4 CC2D1B AL513218.2 AL591167.1 COA7 LOC100652967 SCP2 CPT2 CZIB CZIB-DT IFT25
ENSG00000233203 ENSG00000260971 LINC01767 RPL23AP85 PRKAA2 C8A JUN LOC101926907 ENSG00000290013 AL136985.2 FGGY HSD52 HOOK1 CYP2J2 NFIA LEPR LEPROT GADD45A CTH ZRANB2 ZRANB2-DT RABGGTB SNORD45C GNG5 SPATA1
BCL10 ENSG00000223653 HS2ST1 SELENOF LMO4 GTF2B LRRC8B AL596214.1 BTBD8 GFI1 RNU4-59P EVI5 RPL5 BCAR3 ENSG00000224093 DNTTIP2 ABCD3 AC118469.2 SLC44A3 SLC44A3-AS1 ALG14 RWDD3 RWDD3-DT AL589990.1 DPH5
DPH5-DT STXBP3 CLCC1 CFAP276 SARS1 SORT1 PSMA5 AMPD2 GNAT2 AHCYL1 RBM15 RBM15-AS1 LAMTOR5 LAMTOR5-AS1 LRIF1 AL360270.3 CEPT1 DRAM2 CHI3L2 DENND2D CAPZA1 RHOC TRIM33 BCAS2 DENND2C
NRAS SIKE1 VANGL1 AL136376.1 CD58 TRIM45 WARS2 WARS2-AS1 RNVU1-19 AC253572.2 EMBP1 AL592494.2 ENSG00000290735 NBPF20 NUDT17 ENSG00000244619 PEX11B GNRHR2 POLR3GL ANKRD34A PRKAB2 ENSG00000180867 AC242426.2 ACP6 RNVU1-27
ENSG00000206828 LINC00869 SF3B4 C1orf54 MRPS21 ADAMTSL4 MIR4257 ENSG00000203804 ENSG00000253047 ARNT GABPB2 PIP5K1A ZNF687 ZNF687-AS1 SNX27 CHTOP ENSG00000271853 AL162258.2 SNAPIN DENND4B ENSG00000289935 SLC39A1 AL358472.4 JTB JTB-DT
ADAR SHC1 CKS1B FLAD1 ENSG00000289103 TRIM46 KRTCAP2 MUC1 GBA1 ASH1L MSTO1 RXFP4 ARHGEF2 ARHGEF2-AS1 LMNA MEX3A RHBG MIR9-1HG NAXE AL590666.4 LRRC71 TAGLN2 APOA2 SDHC FCGR2A
ENSG00000273112 HSPA6 UHMK1 UAP1 ENSG00000259788 TMCO1 ENSG00000224358 ENSG00000234142 POGK TADA1 AL031726.2 LOC101928596 ENSG00000285622 ATP1B1 FIRRM METTL18 PRDX6-AS1 DARS2 CENPL ZBTB37 GAS5 SERPINC1 RABGAP1L-AS1 CACYBP LOC105371622
COP1 ENSG00000236021 RALGPS2 ANGPTL1 ENSG00000289432 FAM20B TOR1AIP1 AL353708.3 AL355482.1 ENSG00000228918 RGL1 EDEM3 RNU7-183P HMCN1 TPR ODR4 RO60 UCHL5 CDC73 F13B KIF21B AL358473.1 TMEM9 AC103925.1 PHLDA3
CSRP1 CSRP1-AS1 TIMM17A LGR6 UBE2T PPP1R12B ENSG00000228288 AC098934.4 ENSG00000214796 ACTG1P25 ENSG00000291234 RABIF ZC3H11A ZBED6 LOC105371689 SOX13 AL592146.2 ENSG00000226330 PPP1R15B ENSG00000288934 MDM4 DSTYK TMCC2 NUAK2 LEMD1
CDK18 ELK4 NUCKS1 YOD1 C4BPB C4BPA CD46 SERTAD4 ENSG00000203706 AL034351.3 SLC30A1 AL356310.1 NEK2 NEK2-DT AC096637.1 LPGAT1 LPGAT1-AS1 LINC02608 PPP2R5A PACC1 AC092803.1 AC092803.4 NSL1 TATDN3 KCTD3
GPATCH2 SPATA17 LYPLAL1 IARS2 MTARC1 ENSG00000286231 DUSP10 BROX AIDA DEGS1 NVL DNAH14 AC099066.1 LINC01703 ACBD3 MIXL1 ENSG00000275406 ENSG00000287627 MRPL55 GUK1 IBA57 RAB4A RAB4A-AS1 ENSG00000288862 ABCB10
PGBD5 LOC124904544 COG2 AGT GNPAT FSAF1 SPRTN EXOC8 TSNAX TSNAX-DT TSNAX-DISC1 ENSG00000287856 AL161640.2 AL160408.2 LNCATV ENSG00000258082 LINC01348 B3GALNT2 GNG4 ENSG00000229291 AL122018.2 FH KMO ZBTB18 ENSG00000289055
CHCHD4P5 SCCPDH ZNF669 ENSG00000286747 FGFR3P6 ZNF496 ZNF496-DT ENSG00000289728 SH3BP5L MIR3124 ZNF672 ZNF692 ZNF692-DT GTPBP4 AL359878.1 WDR37 AKR1C1 AKR1C4 ENSG00000291045 RPL26P28 ENSG00000288922 LOC105376380 GDI2 AL596094.1 ENSG00000240180
ENSG00000289920 UPF2 MCM10 PHYH FAM107B HACD1 STAM STAM-DT ARL5B SKIDA1 AL358780.1 MLLT10 DNAJC1 AL158211.3 KIAA1217 ARHGAP21 LINC01516 GPR158 PDSS1 SELENOOLP ENSG00000279212 MASTL YME1L1 ENSG00000215409 ENSG00000237746
ENSG00000290014 SVIL-AS1 LOC105376473 ENSG00000288874 MAP3K8 LOC105376479 ENSG00000289412 ARHGAP12 ENSG00000228816 NRP1 ENSG00000213724 ZNF248 ENSG00000236514 ZNF33A ENSG00000290535 SEPTIN7P9 ZNF33B LOC105378268 LINC02623 HNRNPF SNORD3J ZNF487 RASSF4 TMEM72-AS1 AL353801.3
DEPP1 ENSG00000230501 WASHC2C ENSG00000290460 NCOA4 MSMB MAPK8 OGDHL WASHC2A WASHC2EP LOC105378305 MBL2 UBE2D1 TFAM PHYHIPL CCDC6 JMJD1C JMJD1C-AS1 AL133551.1 ENSG00000234102 SLC25A16 ENSG00000221184 KIFBP HKDC1 SAR1A
NODAL DNAJB12 MICU1 ENSG00000231471 P4HA1 MRPS16 ENSG00000227540 SEC24C LOC124902453 CHCHD1 ENSG00000288823 ZSWIM8 AC063962.1 KAT6B DUSP13B ZNF503-AS1 LRMDA AC010997.2 AL731568.1 POLR3A RPS24 AL356753.1 AL133481.1 TMEM254 ENSG00000230091
CCSER2 AL844892.2 LOC124902473 BMPR1A AC067750.1 ATAD1 CFL1P1 LIPA IFIT1 KIF20B AL157400.3 RPP30 HECTD2 PPP1R3C TNKS2 TNKS2-DT CPEB3 MARCHF5 KIF11 EXOC6 AL358613.2 ENSG00000232805 SLC35G1 CCNJ ENTPD1-AS1
PIK3AP1 LCOR ENSG00000237169 FRAT1 RRP12 AL355490.2 ZFYVE27 R3HCC1L ENTPD7 AL133353.1 ABCC2 CHUK ENSG00000227492 BLOC1S2 OLMALINC ENSG00000289301 BORCS7 ENSG00000270316 AL358790.1 AS3MT CNNM2 LOC107984265 ENSG00000289972 SH3PXD2A STN1
ADD3 ADD3-AS1 SMC3 SHOC2 BBIP1 ACSL5 ZDHHC6 VTI1A AL139120.1 CCDC186 MIR2110 ABLIM1 FHIP2A CACUL1 NANOS1 LINC03036 EIF3A ENSG00000289126 SFXN4 PRDX3 TIAL1 RPS8P4 SEC23IP FGFR2 RNU6-728P
PLEKHA1 C10orf88 IKZF5 ACADSB ENSG00000232334 OAT LHPP EEF1AKMT2 ENSG00000258539 ABRAXAS2 PPP2R2D AL162274.1 ADGRA1 ENSG00000256925 TUBGCP2 PRAP1 FUOM PAOX MTG1 CYP2E1 RIC8A MIR6743 IFITM2 ENSG00000288681 IFITM3
SIGIRR ANO9 RN7SL838P PTDSS2 CDHR5 TMEM80 DEAF1 EPS8L2 GATD1 GATD1-DT SLC25A22 PANO1 RPLP2 PNPLA2 CRACR2B CD151 TSPAN4 CHID1 CTSD LSP1 AC051649.1 PGAP2 RRM1 SMPD1 ARFIP2
TIMM10B ENSG00000283977 SYT9-AS1 AC091053.2 RPL27A SNORA3A DENND2B TMEM41B SNORA23 ENSG00000289518 LINC02709 SBF2-AS1 ENSG00000254554 LOC124902629 ENSG00000289919 ENSG00000254670 COPB1 PSMA1 PDE3B CYP2R1 SOX6 RPS13 SAA3P MRGPRX3 SAA4
TMEM86A ZDHHC13 PRMT3 BBOX1 LGR4 LGR4-AS1 ELP4 IMMP1L DEPDC7 CAPRIN1 LOC101929918 NAT10 ELF5 PDHX APIP SLC1A2 TRIM44 COMMD9 EXT2 PRDM11 SLC35C1 PHF21A ENSG00000255007 DGKZ MDK
AMBRA1 F2 LRP4 MIR6745 PACSIN3 DDB2 RN7SL652P KBTBD4 NDUFS3 AP000781.1 TIMM10 MED19 TMX2 TMX2-CTNND1 SELENOH ENSG00000254732 BTBD18 LPXN ZFP91 ENSG00000255073 LINC02739 ENSG00000255139 PATL1 PATL1-DT MRPL16
TMEM132A TKFC DDB1 TMEM216 MYRF MYRF-AS1 FADS3 AP003064.2 EEF1G AP001458.1 GANAB INTS5 UBXN1 TAF6L AP001160.2 TMEM179B AP001160.3 SLC3A2 SNHG1 SNORD25 SNORD27 SNORD26 SLC22A10 ENSG00000256280 COX8A
ENSG00000256100 TRPT1 NUDT22 BAD GPR137 ESRRA AP005273.1 SLC22A12 PYGM SF1 ENSG00000269038 CDC42BPG BATF2 SNX15 ENSG00000270775 SAC3D1 NAALADL1 SPDYC TIGD3 ENSG00000289231 SLC25A45 NEAT1 ENSG00000278144 ENSG00000290057 FAUP4
ENSG00000290061 MASCRNA TALAM1 PCNX3 KAT5 MUS81 CFL1 EFEMP2 FOSL1 DRAP1 C11orf68 BANF1 EIF1AD RAB1B ENSG00000254762 AP001107.3 RIN1 MRPL11 DPP3 ENSG00000255517 ZDHHC24 ACTN3 CCS CCDC87 RBM4B
TOP6BL SPTBN2 SYT12 AP001885.3 GRK2 ANKRD13D RAD9A PPP1CA RPS6KB2 ENSG00000231793 NUDT8 UNC93B1 ALDH3B1 TCIRG1 ENSG00000289908 IGHMBP2 MRPL21 ENSG00000260877 LINC02747 LINC01488 PPFIA1 ENSG00000289074 DHCR7 DHCR7-DT LAMTOR1
AP002761.2 P2RY6 RELT ENSG00000256448 MRPL48 PAAF1 COA4 UCP2 AP003717.4 KCNE3 SPCS2 XRRA1 SLCO2B1 SERPINH1 UVRAG THAP12 GVQW3 EMSY EMSY-DT TSKU ACER3 MYO7A NDUFC2 NDUFC2-KCTD14 NARS2
PRCP DDIAS ANKRD42 ANKRD42-DT DLG2 TMEM126B CCDC89 CCDC83 ENSG00000279742 AP003128.1 PICALM TMEM135 NAALAD2 ENSG00000250519 IZUMO1R MRE11 ANKRD49 CWC15 KDM4D BIRC2 ENSG00000288833 TMEM123 ENSG00000281655 DCUN1D5 MSANTD4
ALKBH8 CUL5 AP003307.1 NPAT ATM POGLUT3 EXPH5 DDX10 FDX1 LOC100132078 AP001781.1 CFAP68 FDXACB1 ENSG00000258529 DIXDC1 DLAT ENSG00000213234 USP28 NNMT REXO2 APOA5 LNC-RHL1 APOC3 PAFAH1B2 ENSG00000254678
BACE1 JAML MPZL3 MPZL2 ENSG00000280032 ATP5MG AP001267.1 ENSG00000285827 TMEM25 TTC36-AS1 ARCN1 PHLDB1 ENSG00000255239 ENSG00000255422 AP004609.1 BCL9L MIR4492 RN7SL688P SLC37A4 VPS11 LOC124902769 NLRX1 MCAM RNF26 USP2-AS1
OAF ARHGEF12 TBCEL SC5D SORL1-AS1 ENSG00000255045 VSIG2 HEPACAM AP001893.3 RPUSD4 SIRAL1 TIRAP ETS1 MIR6090 ENSG00000289223 NFRKB ENSG00000254842 SLC6A12 SLC6A13 NINJ2 ITFG2 ITFG2-AS1 ENSG00000258325 TULP3 ENSG00000289980
RN7SL391P LTBR TAPBPL CD27-AS1 ING4 AC125494.1 ZNF384 ENSG00000289303 COPS7A ENSG00000288814 MLF2 PTMS P3H3 CDCA3 USP5 TPI1 LPCAT3 C1S RBP5 RPS20P29 RPS20P28 M6PR LINC00612 A2M-AS1 A2M
PZP GABARAPL1 LINC02366 LRP6 DUSP16 HEBP1 HTR7P1 AC023790.2 AC007655.1 EPS8 AC073651.1 MGST1 AEBP2 PYROXD1 SOX5 KRAS AC087239.1 ENSG00000289928 PPFIBP1 REP15 MRPS35 ENSG00000256377 CAPRIN2 LINC00941 AC010198.1
ETFBKMT FGD4 YARS2 AC087588.3 PKP2 ALG10B CPNE8 ENSG00000257718 ABCD2 PPHLN1 ZCRB1 PLEKHA8P1 ANO6 ENSG00000273015 ENSG00000289229 SCAF11 ENSG00000289046 LOC124902923 LOC124900322 RPAP3 ENSG00000257433 RAPGEF3 HDAC7 PFKM LMBR1L
TUBA1B ENSG00000258017 TROAP SPATS2 TMBIM6 NCKAP5L BCDIN3D-AS1 AQP6 CERS5 FAM186A LARP4 ATF1 TMT1A ENSG00000289695 SLC11A2 SMAGP SCN8A TAMALIN AC025259.1 KRT7-AS SPRYD3 IGFBP6 SOAT2 PRR13 ENSG00000257379
CBX5 HNRNPA1 NFE2 COPZ1 BLOC1S1 ENSG00000258311 RDH5 CD63 CD63-AS1 DNAJC14 TMEM198B SUOX PA2G4 ZC3H10 AC034102.7 SLC39A5 COQ10A ENSG00000144785 CNPY2 PTGES3 ENSG00000278400 LRP1-AS NXPH4 MBD6 DDIT3
DTX3 SLC26A10P GIHCG TAFA2 USP15 MIR6125 XPOT RASSF3-AS1 RASSF3 TBC1D30 GNS ENSG00000288591 HMGA2 HELB LINC02420 RAP1B ENSG00000289173 ENSG00000256678 ENSG00000289595 AC020656.1 YEATS4 YWHAQP7 PAWR ENSG00000258048 PPP1R12A
PPP1R12A-AS1 AC010201.3 ENSG00000139323 POC1B-GALNT4 EEA1 LINC02412 ENSG00000257512 UBE2N SOCS2 SOCS2-AS1 NTN4 LINC02410 CDK17 NEDD1 AC007656.4 APAF1 IKBIP BLTP3B BLTP3B-DT ACTR6 ENSG00000257489 GOLGA2P5 SCYL2 DEPDC4 GAS2L3
CHPT1 LINC00485 PAH HSP90B1 TTC41P MIR3652 UQCC6 ENSG00000277715 RNU7-94P TCP11L2 RFX4 RIC8B ENSG00000257545 TMEM263 CRY1 AC078929.1 PRDM4 SART3 CORO1C USP30 ENSG00000256262 KCTD10 UBE3B MVK MMAB
FAM222A-AS1 TRPV4 AC084876.1 GIT2 RN7SL769P GPN3 FAM216A ATXN2 ATXN2-AS ENSG00000257767 MAPKAPK5 MAPKAPK5-AS1 ENSG00000292259 HECTD4 RPL6 DRC10 TPCN1 SLC8B1 PLBD2 SDSL RBM19 AC079384.2 WSB2 VSIG10 PEBP1
TAOK3 SUDS3 LOC124903031 PRKAB1 RPLP0 PXN-AS1 AC004263.2 PXN SIRT4 PLA2G1B TRIAP1 GATC DYNLL1 SRSF9 RNF10 LOC128071547 CAMKK2 RNF34 ORAI1 ENSG00000286586 AC084018.1 HPD LINC02985 DIABLO CLIP1
ENSG00000289831 ZCCHC8 AC127002.2 HCAR1 OGFOD2 ABCB9 ENSG00000256028 MPHOSPH9 MTRFR KMT5A DDX55 ENSG00000279527 ENSG00000279071 NCOR2 UBC MIR5188 RPL22P19 TOMM6P1 SLC15A4 LINC02418 AC055717.2 AC140118.1 ENSG00000279283 EP400 ZNF84
ZNF84-DT ZNF140 GJB2 CRYL1 LATS2 TNFRSF19 SPATA13 RPL21 ENSG00000234772 ENSG00000275294 ENSG00000236094 TEX26-AS2 FRY ENSG00000237637 N4BP2L1 STARD13 AL627232.1 ENSG00000234535 SPART-AS1 SPART SMAD9 PROSER1 NHLRC3 ENSG00000215483 MRPS31
SLC25A15 WBP4 KBTBD7 NAA16 LOC105370174 ENSG00000251015 LINC00562 SUCLA2 SUCLA2-AS1 NUDT15 ITM2B LPAR6 LINC00462 FNDC3A CAB39L SETDB2 RCBTB1 ENSG00000176124 DLEU2 ENSG00000275559 ENSG00000276089 RNASEH2B ENSG00000233672 ENSG00000229906 WDFY2
ATP7B ALG11 NEK5 ENSG00000290856 MIR759 AL353660.1 TBC1D4 FBXL3 MYCBP2-AS1 LOC780529 LINC01038 TGDS IPO5 FARP1 STK24 ENSG00000224418 CLYBL BIVM POGLUT2 BIVM-ERCC5 ARGLU1 ENSG00000272274 ENSG00000236053 RAB20 NAXD
NAXD-AS1 ING1 ANKRD10 ATP11A ENSG00000274922 MCF2L ENSG00000235280 ENSG00000289354 F10 PCID2 CUL4A LAMP1 UPF3A TEP1 RPS26P9 EDDM3A LOC101929718 NDRG2 ARHGEF40 ZNF219 RPGRIP1 SUPT16H LOC107984643 TOX4 RAB2B
AL161747.2 SALL2 OXA1L OXA1L-DT HAUS4 MIR4707 ACIN1 C14orf119 CIROP HOMEZ ENSG00000270433 PABPN1 NGDN DHRS4L2 DHRS4L1 NRL DCAF11 AL136295.2 RNF31 PSME2 ENSG00000259529 IRF9 TM9SF1 ENSG00000288820 CIDEB
LTB4R2 ENSG00000258973 ENSG00000258474 RNU6-7 AL161665.2 SPTSSA SNX6 CFL2 BAZ1A BAZ1A-AS1 SRP54 PPP2R3C PRORP ENSG00000258790 RPL23AP70 SEPTIN7P1 TTC6 DORIP1 ENSG00000258633 MIS18BP1 ARF6 RNU6-189P ENSG00000214900 ENSG00000289531 CDKL1
MAP4K5 ATL1 DDHD1 DDHD1-DT CNIH1 GCH1 SOCS4 WDHD1 ATG14 LINC00216 ARID4A PSMA3-AS1 TOMM20L ENSG00000258658 LRRC9 AL133299.1 PCNX4 PCNX4-DT PPM1A SIX1 PRKCH-AS2 HIF1A ENSG00000258777 ZBTB25 ZBTB1
GPX2 FNTB GPHN AL359232.1 PLEKHH1 ARG2 ACTN1 SRSF5 MAP3K9 MAP3K9-DT DPF3 DCAF4 RIOX1 AC005225.1 ENSG00000258408 AC005225.2 DNAL1 MIDEAS COQ6 FAM161B ALDH6A1 ABCD4 FCF1 AREL1 MLH3
ACYP1 ZC2HC1C NEK9 AL049780.2 AF111167.1 ENSG00000289340 JDP2 ENSG00000259319 ENSG00000289918 TTLL5 ERG28 IFT43 ENSG00000288762 LINC01629 LINC02289 GSTZ1 AHSA1 VIPAS39 SPTLC2 ALKBH1 SLIRP STON2 ENSG00000283627 FOXN3 NRDE2
RPS6KA5 DGLUCY PPP4R3A TRIP11 ATXN3 BTBD7 UNC79 AL122023.1 PRIMA1 SERPINA6 SERPINA1 ENSG00000289541 SERPINA11 SERPINA12 AL132990.1 SERPINA4 SERPINA5 SYNE3 SYNE3-AS1 GLRX5 SNHG10 C14orf132 ENSG00000259059 PAPOLA ENSG00000260806
EVL ENSG00000258504 AL157871.6 MIR345 ENSG00000258620 AL132711.1 MIR654 MIR300 MIR376B MIR376A2 MIR376A1 AL118558.3 ENSG00000289482 HSP90AA1 WDR20 MOK ZNF839 ANKRD9 MIR4309 LINC02323 AMN EXOC3L4 EIF5 ENSG00000291313 RNU7-160P
AL132712.1 LINC02280 ADSS1 AL583722.2 AKT1 BRF1 PACS2 MTA1 MTA1-DT CRIP1 IGHVIII-82 UBE3A SLC12A6 LPCAT4 ENSG00000261635 AC113146.1 LOC105370777 THBS1 BMF ENSG00000137843 CCDC9B AC013356.4 RPUSD2 RAD51 RAD51-AS1
RMDN3 DNAJC17 ZFYVE19 INO80 RTF1 RPAP1 LOC105370791 MAPKBP1 CDAN1 TTBK2 TUBGCP4 ZSCAN29 TP53BP1 ELL3 SERF2 MIR1282 EIF3J EIF3J-DT TRIM69 SHF AC051619.8 AFG2B RN7SL494P USP8 TRPM7
LOC128092252 SPPL2A AP4E1 ENSG00000273674 DMXL2 MAPK6 LEO1 MAPK6-DT AC023906.3 ARPP19 ATOSA ENSG00000287500 LOC107983981 RSL24D1 RAB27A CCPG1 PIERCE2 RFX7 LINC03065 AC025271.3 ALDH1A2 LIPC AC084781.1 MINDY2 MINDY2-DT
ENSG00000259353 ENSG00000259738 GTF2A2 ENSG00000240163 TPM1 ENSG00000259498 USP3 AC007950.2 DAPK2-AS1 SNX1 CIAO2A TRIP4 SLC51B PDCD7 CLPX ENSG00000279268 RNU5B-1 AC011939.2 DENND4A MAP2K1 SMAD3 C15orf61 IQCH-AS1 SKOR1-AS1 RPLP1
MIR629 AC026583.1 LINC02204 UACA ENSG00000259452 THAP10 LRRC49 TMEM202 ARIH1 ENSG00000261423 LINC02259 CD276 CYP11A1 ENSG00000261821 ENSG00000275527 CLK3 AC100835.1 CYP1A1 COX5A PPCDC PRMT2IP COMMD4 LOC101929408 ISL2 LOC105370906
LINGO1-AS1 ENSG00000290666 RPL18P11 CTSH RASGRF1-AS1 ENSG00000288592 ST20-MTHFS ENSG00000288604 ZFAND6 MIR549A MESD STARD5 LOC105370921 EFL1 SAXO2 RPS17 ENSG00000278013 ENSG00000284803 UBE2Q2P1 ZSCAN2 WDR73 NMB SEC11A ZNF592 AC012291.2
PDE8A MRPS11 MRPL46 ISG20 ABHD2 AC013565.3 WDR93 PEX11A SEMA4B GDPGP1 CIB1 ENSG00000284626 ENSG00000270322 AC091167.5 ZNF774 AC103739.1 RN7SL363P MAN2A2 UNC45A HDDC3 AC106028.2 AC106028.4 ENSG00000272888 ENSG00000288872 CHD2
MIR3175 MCTP2 AC012409.1 ENSG00000251209 AC024651.2 LINC02251 AC118658.1 LUNAR1 ENSG00000261054 TTC23 LRRC28 LINS1 ASB7 ENSG00000289271 LOC124903567 HBZP1 HBQ1 MRPL28 RAB11FIP3 AL023881.1 ENSG00000230428 CAPN15 ENSG00000277142 PRR35 PIGQ
NHLRC4 ENSG00000282907 MCRIP2 WDR90 ENSG00000228201 WDR24 METRN ENSG00000259910 UBE2I AC120498.9 UNKL ENSG00000279930 TELO2 JPT2 IGFALS LINC00254 ENSG00000289722 SYNGR3 AC005606.2 NTHL1 TSC2 MLST8 BRICD5 ABCA3 ABCA17P
PRSS27 PRSS33 PRSS22 AC003965.2 FLYWCH2 ENSG00000289222 PKMYT1 AC004233.3 ENSG00000289281 AC004233.2 TNFRSF12A LOC124900372 IL32 AC108134.3 ZNF200 LINC00921 ENSG00000290183 AC025283.2 ZNF174 ZSCAN32 SLX4 DNASE1 ADCY9 LOC105371062 LINC01569
GLIS2-AS1 PAM16 VASN CORO7-PAM16 CORO7 MGRN1 SEPTIN12 SMIM22 NAGPA-AS1 USP7 HAPSTR1 AC012178.1 ENSG00000261617 ATF7IP2 PRM3 LOC124900380 MIR548H2 ZC3H7A AC010654.1 AC010333.3 CPPED1 ENSG00000262801 MRTFB MIR193B BFAR
ABCC6P2 ENSG00000290943 AC026401.1 NDE1 MARF1 MIR484 ABCC6 AC136624.1 ABCC6P1 AC136618.1 COQ7 COQ7-DT ENSG00000260430 ITPRIPL2 ENSG00000261427 VPS35L ENSG00000263237 ACSM2A ACSM2B ACSM3 ANKS4B LOC105371123 CRYM ABCA15P ENSG00000283421
MIR3680-1 AC009034.1 USP31 UBFD1 EARS2 TNRC6A NSMCE1-DT IL4R AC106739.1 SGF29 AC020765.2 ENSG00000288656 ENSG00000289755 ENSG00000289756 SH2B1 AC133550.3 ENSG00000291188 AC009093.4 ENSG00000198106 ENSG00000289029 ENSG00000205534 ENSG00000279583 MIR3680-2 CDIPT CDIPTOSP
AC120114.2 TAOK2 TBX6 YPEL3 YPEL3-DT ENSG00000273724 SMG1P5 ITGAL SRCAP SRCAP-AS1 RNF40 CFAP119 ENSG00000280211 ZNF629 MIR762HG MIR4519 STX4 ZNF668 ZNF646 BCKDK KAT8 AC135050.5 AC026471.4 AC074050.2 CLUHP3
KRABD5 ZNF267 ENSG00000280376 VPS35 ORC6 MYLK3 ENSG00000260889 NETO2 ENSG00000260281 PHKB ITFG1 ABCC11 SIAH1 LOC105371240 TENT4B LOC124900375 MIR6771 LOC124903770 ENSG00000260249 LINC02168 LINC02128 AC009166.3 AC009166.1 SALL1 LOC105371256
ENSG00000261047 CHD9NB CHD9 RBL2 AKTIP ENSG00000280392 RPL31P56 AC092140.1 BBS2 AC026461.3 MT1E MT1F ARL2BP CX3CL1 ADGRG3 ENSG00000288753 KIFC3 LOC388282 ENSG00000260851 TK2 CKLF CKLF-CMTM1 CMTM3 ENSG00000288854 CIAO2B
CES2 CES3 CBFB PHAF1 HSF4 ENSG00000280163 HSD11B2 AC009061.1 ATP6V0D1 ATP6V0D1-DT RIPOR1 CTCF LOC100505942 NUTF2 CENPT ENSG00000262141 EDC4 PSMB10 ENSG00000261884 SLC12A4 MIR6773 SLC7A6 RNA5SP429 HAS3 WWP2
PDPR DDX19A DDX19A-DT IL34 ENSG00000260156 ZNF23 ENSG00000247324 ZNF19 MARVELD3 AC009097.2 AP1G1 ZNF821 AC009127.1 IST1 HP DHX38 TXNL4B ZFHX3-AS1 LINC01572 ZFHX3 HCCAT5 AC009053.2 PDPR2P RNU6-237P MLKL
ENSG00000261458 ZNRF1 BCAR1 TMEM170A ENSG00000261717 ENSG00000291051 GABARAPL2 AC092134.3 WWOX-AS2 MAF GCSH ENSG00000260643 ENSG00000284512 BCO1 HSD17B2 HSBP1 CDH13-AS2 ENSG00000288849 OSGIN1 SLC38A8 MBTPS1 ENSG00000260018 MEAK7 KLHL36 CRISPLD2
AC025280.2 LINC02139 GSE1 ENSG00000280419 C16orf95 C16orf95-DT FBXO31 MAP1LC3B AC105429.1 ZCCHC14 ENSG00000260498 CA5A BANP ENSG00000260420 AC134312.6 AC138512.1 SLC22A31 ANKRD11 ANKRD11-AS2 LOC128462377 ENSG00000287351 RNU6-430P ENSG00000197912 RPL13 ENSG00000200084
SPATA2L SPIRE2 TCF25 MC1R TUBB3 DBNDD1 DRC4 AC133919.2 ENSG00000183688 GLOD4 MRM3 MYO1C SLC43A2 RILP TLCD2 MIR22 SERPINF2 SMG6 SRR AC006435.1 PAFAH1B1 ENSG00000272911 RAP1GAP2 TRPV3 ZZEF1
CYB5D2 ENSG00000263219 UBE2G1 ALOX15 GLTPD2 ENSG00000280254 PSMB6 MINK1 ENSG00000230201 PFN1 SPAG7 AC004771.4 CAMTA2 AC004771.3 KIF1C INCA1 ENSG00000262495 ZNF232 ZNF232-AS1 RABEP1 C1QBP DHX33 ENSG00000262099 TEKT1 RNASEK-C17orf49
RNASEK BACC1 ASGR2 ACADVL DLG4 DVL2 ELP5 CTDNEP1 YBX2 EIF5A NEURL4 TNK1 CHRNB1 ZBTB4 CD68 SHBG SAT2 WRAP53 TP53 CYB5D1 NAA38 ENSG00000280046 CHD3 VAMP2 ENSG00000263620
TMEM107 ENSG00000266824 PFAS SLC25A35 CCDC42 USP43 AC118755.2 COX10 COX10-DT AC005224.1 ENSG00000230647 TTC19 ZSWIM7 SNHG29 ENSG00000277108 SNORD49A ZNF624 AC098850.2 AC104024.3 MPRIP AC104024.4 COPS3 MED9 SREBF1 DRC3
TOM1L2 FLII MIEF2 SMCR8 TOP3A SHMT1 TVP23B PRPSAP2 ENSG00000289213 SLC5A10 LOC105371574 ALDH3A2 AC115989.1 ENSG00000233098 CCDC144NL TMEM11 TMEM11-DT ENSG00000289453 WSB1 MIR4522 LINC03146 KRT18P55 ENSG00000273171 VTN AC015917.2
SLC46A1 ALDOC BLTP2 RPL23A SNORD42B TRAF4 AC010761.5 FAM222B DHRS13 PHF12 PIPOX MYO18A GIT1 ANKRD13B AC104564.4 ENSG00000263370 NSRP1 AC104984.2 hsa-mir-423 MIR423 MIR3184 SLC6A4 GOSR1 CRLF3 RN7SL45P
AC079336.1 RFFL NLE1 AP2B1 CCL16 ENSG00000275688 CCL15 CCL23 GGNBP2 DHRS11 AATF ACACA NPEPPSP1 MRPL45 SOCS7 SRCIN1 MLLT6 AC006449.2 CISD3 RNA5SP440 CWC25 MIR4727 MIEN1 ORMDL3 RARA
ENSG00000287644 TOP2A CCR7 ENSG00000264488 KRT19 CNP ENSG00000267658 STAT5B HSD17B1-AS1 PSMC3IP AC067852.5 CNTNAP1 CCR10 EZH1 CNTD1 COA3 BECN1 PSME3 MIR6781 AOC4P LINC00671 RPL27 VAT1 RND2 BRCA1
NBR2 NBR1 ENSG00000267002 ENSG00000267340 TMEM106A ENSG00000279602 DHX8 ETV4 DUSP3 MPP2 ENSG00000261514 HROB UBTF GPATCH8 DBF4B ADAM11 KIF18B AC015936.2 NMT1 DCAKD MIR6784 PLCD3 ACBD4 ENSG00000233483 ENSG00000267278
ENSG00000267446 PLEKHM1 ENSG00000291175 ENSG00000264070 MAPT ENSG00000291018 ENSG00000289729 WNT3 ENSG00000262879 NPEPPS KPNB1 KPNB1-DT TBKBP1 SCRN2 ENSG00000263798 AC018521.2 COPZ2 MIR152 AC004477.3 AC091179.1 TTLL6 CALCOCO2 ATP5MC1 UBE2Z ENSG00000248278
SNF8 ENSG00000289021 IGF2BP1 AC091133.3 ENSG00000251461 AC091180.5 MIR6165 SLC35B1 AC015795.1 AC009720.1 COL1A1 SPATA20 AC005920.4 AC005920.1 AC005920.3 NME2 COX11 STXBP4 MMD AKAP1 AKAP1-DT AC007114.2 MSI2 CUEDC1 VEZF1
AC015813.1 DYNLL2 MIR4736 TSPOAP1-AS1 RNF43 MTMR4 SMG8 GDPD1 DHX40 TUBD1 RPS6KB1 RNFT1 RNFT1-DT LOC100996660 AC025048.7 AC025048.1 USP32 DCAF7 ENSG00000288894 TACO1 CCDC47 DDX42 PSMC5 FTSJ3 SMARCD2
ICAM2 SNORD104 SNHG25 SNORA50C ENSG00000281311 POLG2 DDX5 CEP95 LRRC37A3 AMZ2P1 GNA13 C17orf58 ENSG00000237854 LOC124904048 ENSG00000291214 SLC16A6 ARSG WIPI1 PRO1804 SOX9-AS1 ENSG00000227036 SLC39A11 AC097641.2 VCF1 MTNAP1
RPL38 NHERF1 ENSG00000266036 MIR3615 FDXR ATP5PD KCTD2 SLC16A5 NUP85 SLC25A19 TMEM94 LLGL2 MYO15B GALK1 CDK3 RNF157-AS1 UBALD2 ENSG00000267518 SPHK1 ENSG00000267084 LOC105274304 MXRA7 JMJD6 METTL23 SEC14L1
SEPTIN9 AC111182.2 LINC01987 TMC6 SYNGR2 ENSG00000283914 LOC124900399 SCAT1 CYTH1 TIMP2 C1QTNF1 C1QTNF1-AS1 ENPP7 AC116025.2 CCDC40 GAA BAIAP2 SLC38A10 ENSG00000185168 AC110285.5 AC139149.1 PDE6G AC139530.1 ENSG00000262660 MRPL12
MCRIP1 AC145207.2 PCYT2 MAFG MILIP AC145207.7 RAC3 DUS1L AC132872.2 SLC16A3 CSNK1D ENSG00000287737 CD7 ENSG00000279744 FOXK2 TBCD QTGAL CLUL1 ENSG00000176912 ENOSF1 YES1 AP000894.4 ENSG00000266575 TGIF1 ENSG00000262001
DLGAP1-AS6 MIR3976HG MIR4317 L3MBTL4 LINC00668 LOC124904242 PTPRM RALBP1 ENSG00000266891 NAPG IMPA2 ENSG00000266955 PRELID3A ENSG00000267239 ZNF519 ENSG00000263748 ESCO1 ABHD3 RIOK3 ENSG00000265888 DSC2 TRAPPC8 ENSG00000228835 ZNF24 AC090229.1
MOCOS COSMOC MIR5583-1 MIR5583-2 EPG5 ATP5F1A IER3IP1 ENSG00000267228 ENSG00000279366 RNA5SP456 DYM CXXC1 ELAC1 ENSG00000267699 ATP8B1-AS1 NEDD4L ENSG00000267396 AC064801.1 VPS4B DOK6 ENSG00000279221 ENSG00000266256 CTDP1 CTDP1-DT AC068473.5
AC021594.2 RNF126 AC004156.1 FSTL3 ENSG00000267530 LOC101928450 PTBP1 ELANE KISS1R TMEM259 RNU6-2 CNN2 ARHGAP45 ENSG00000267736 STK11 ATP5F1D CIRBP CIRBP-AS1 AC005330.1 ENSG00000279488 NDUFS7 GAMT DAZAP1 C19orf25 ADAMTSL5
RNU6-1223P REXO1 IZUMO4 MOB3A DOT1L PLEKHJ1 MIR6789 AC005258.2 TIMM13 SGTA ZNF555 ZNF556 AC119403.1 TLE6 TLE5 NCLN NFIC DOHH FZR1 MFSD12 AC005786.2 PIP5K1C DAPK3 EEF2 AC016586.1
ZBTB7A SIRT6 ANKRD24 EBI3 STAP2 UBXN6 HDGFL2 AC011498.1 LRG1 ENSG00000267385 AC005339.1 MYDGF DPP9 ENSG00000290068 TICAM1 PLIN3 UHRF1 RPL36 HSD11B1L MICOS13 CATSPERD LONP1 DUS3L NRTN ENSG00000289543
FUT6 NDUFA11 VMAC ENSG00000267314 ENSG00000267740 ALKBH7 SLC25A23 CRB3 C3 TRIP10 GPR108 SH2D3A INSR TRAPPC5 PRR36 LRRC8E MAP2K7 AC010336.1 CD320 ENSG00000167774 RPS28 NDUFA7 MIR4999 ZNF414 ZNF317
ZNF426 ZNF426-DT FBXL12 UBL5 PIN1 PIN1-DT C3P1 SHFL EIF3G DNMT1 MRPL4 ICAM3 TYK2 CDC37 MIR1181 PDE4A KEAP1 SMARCA4 LDLR ANGPTL8 RAB3D EPOR PRKCSH ODAD3 ZNF653
ENSG00000267477 ECSIT ZNF627 ZNF833P ENSG00000289985 ZNF441 AC008543.4 ZNF69 ZNF433-AS1 ENSG00000286098 ZNF844 ENSG00000213297 ZNF625 ZNF442 WDR83OS ENSG00000269590 TRIR AC018761.3 JUNB GCDH RAD23A GADD45GIP1 YJU2B ZSWIM4 PALM3
MISP3 PRKACA SMIM46 LOC124904642 ENSG00000266913 DDX39A TECR DNAJB1 MIR639 HACL2 WIZ MIR1470 CYP4F8 AC093072.1 CYP4F3 CYP4F12 HSH2D C19orf44 CALR3 MED26 ENSG00000141979 TMEM38A SMIM7 ENSG00000268790 USE1
